NOP16 (Saccharomyces cerevisiae): relations recorded in curated interaction databases

NOP16 interacts with BMS1 (IntAct) [PMID 10684247]; CTR9 (IntAct) [PMID 10684247]; GLE1 (IntAct) [PMID 10684247]; HAP2 (IntAct/BioGRID) [PMID 11805837]; HAS1 (IntAct) [PMID 10684247]; KRR1 (IntAct) [PMID 10684247]; NDC1 (IntAct) [PMID 10684247]; NOC4 (IntAct/BioGRID) [PMID 10684247, 29361028]; NOP14 (IntAct) [PMID 10684247]; NSA2 (IntAct) [PMID 10684247]; NUP133 (IntAct) [PMID 10684247]; NUP188 (IntAct) [PMID 10684247]; NUP85 (IntAct) [PMID 10684247]; OLA1 (IntAct) [PMID 10684247]; ORC1 (BioGRID) [PMID 20595233]; PNO1 (IntAct) [PMID 10684247]; RPF2 (IntAct/BioGRID) [PMID 21926967, 23788678, 28115637]; RRP1 (BioGRID) [PMID 15100437]; RRP15 (BioGRID) [PMID 15769876]; RRS1 (IntAct) [PMID 16429126]; SNU13 (IntAct) [PMID 10684247]; TOM1 (BioGRID) [PMID 27552055].